# WAY-224289

Organism: Homo sapiens
Source: Probes & Drugs

Targets (13):
- LAP (Laryngeal adductor paralysis): biochemical pActivity 5.65
- GAA (alpha glucosidase): biochemical pActivity 4.65
- DCUN1D1 (defective in cullin neddylation 1 domain containing 1): biochemical pActivity 6.98
- FTL (ferritin light chain): biochemical pActivity 4.4
- HSD17B10 (hydroxysteroid 17-beta dehydrogenase 10): biochemical pActivity 4.6
- PTPN11 (protein tyrosine phosphatase non-receptor type 11): biochemical pActivity 5.7
- MPI (mannose phosphate isomerase): biochemical pActivity 5.03
- ALDH1A1 (aldehyde dehydrogenase 1 family member A1): biochemical pActivity 4.75
- HPGD (15-hydroxyprostaglandin dehydrogenase): biochemical pActivity 4.75
- RORC (RAR related orphan receptor C): biochemical pActivity 4.82
- FFP: biochemical pActivity 4.35
- ALOX12 (arachidonate 12-lipoxygenase, 12S type): biochemical pActivity 4.85
- ALOX15 (arachidonate 15-lipoxygenase): biochemical pActivity 4.9
